Organism: Aspergillus nidulans FGSC A4
Source: Gene Ontology annotations
Aspect: molecular function
Evidence codes: IBA biological aspect of ancestor

Genes annotated directly (1):
- sfaD (G protein subunit beta): enables, IBA

GO term: signaling receptor complex adaptor activity
The binding activity of a molecule that provides a physical support for the assembly of a multiprotein receptor signaling complex.
Identifier: GO:0030159
Synonyms: receptor signaling complex adaptor activity; receptor signaling complex scaffold activity; receptor signaling complex scaffold protein activity; receptor signalling complex adaptor activity; receptor signalling complex scaffold activity
Parent terms: is a signaling adaptor activity
